positive regulation of phosphatidylinositol 3-kinase/protein kinase B signal transduction
Gallus gallus, Gene Ontology annotations

Any process that activates or increases the frequency, rate or extent of phosphatidylinositol 3-kinase/protein kinase B signal transduction.

Identifier: GO:0051897
Synonyms: positive regulation of phosphatidylinositol 3-kinase signaling/protein kinase B signal transduction; positive regulation of PI3K-PKB/Akt pathway; positive regulation of PI3K/Akt signal transduction; positive regulation of PI3K/PKB signal transduction
Parent terms: is a regulation of phosphatidylinositol 3-kinase/protein kinase B signal transduction; is a positive regulation of intracellular signal transduction
Regulates: positively regulates phosphatidylinositol 3-kinase/protein kinase B signal transduction
Aspect: biological process
Evidence codes: IBA biological aspect of ancestor; IEA electronic annotation; ISA sequence alignment; ISS sequence or structural similarity

Genes annotated directly (5):
- TGFB2 (transforming growth factor beta 2): involved in, ISS; IEA; ISA PMID:10401723
- NTRK2 (neurotrophic receptor tyrosine kinase 2): involved in, IBA; ISS
- GATA3 (GATA binding protein 3): involved in, ISS; IEA
- PIK3AP1 (phosphoinositide-3-kinase adaptor protein 1): involved in, ISS
- FSHR (follicle stimulating hormone receptor): involved in, IEA; ISS

Genes annotated directly: involved in, IEA (64):
AXL, ITGB1BP1, PDGFRB, CBL, E1BRA4, IL1RL2, AMBRA1, SIRT1, MFHAS1, PARK7, UNC5B, LIN28A, FGFR3, MYOC, GPER1, CCDC88A, THBS1, MST1R, A0A8V0YJ50, CASS4, ITGB1, AGT, RAMP3, RET, JAK2,
PROS1, FN1, FERMT2, BAG4, FLT1, MYDGF, ADRA2B, PECAM1, NKX3-1, LAMA1, PINK1, EXTL3, PRKD1, PTPN6, CPNE1, HGF, RELN, CALCR, CSF1R, SRC, STOX1, EPHA8, SEMA3E, C1QBP, NGF,
MAZ, NEDD4, FGR, HCLS1, HPSE, KDR, EGFR, SPRY2, ADRA2A, SEMA4D, HBEGF, FGFR1, TMCO3, EGF

Genes annotated directly: involved in, IBA (11):
- NTRK1 (neurotrophic receptor tyrosine kinase 1)
- PRR5 (proline rich 5)
- DDR1 (discoidin domain receptor tyrosine kinase 1)
- LOC107050724 (proto-oncogene vav-like)
- PDGFD (platelet derived growth factor D)
- RYK (receptor-like tyrosine kinase)
- PIK3R5 (phosphoinositide-3-kinase regulatory subunit 5)
- DDR2 (discoidin domain receptor tyrosine kinase 2)
- PDGFC (platelet derived growth factor C)
- PRR5L (proline rich 5 like)
- VAV3 (vav 3 guanine nucleotide exchange factor)

Genes annotated directly: involved in, IBA; IEA (7):
GAS6, IGF1, IGF1R, IGF2, INSR, NTRK3, TEK
